# PRKY (protein kinase Y-linked (pseudogene))

Organism: Homo sapiens
Source: KEA3, Cheng.KSIN library
Content: kinase-substrate interactions compiled by Cheng and colleagues

Substrates (14):
CBL, DAZAP1, GRK5, IRF3, KCNIP2, MDFI, MLX, NFATC3, PHB2, SMAD3, SMAD4, VHL, XPO1, ZYX
